Organism: Homo sapiens
Source: Harmonizome dataset DISEASES Text-mining Gene-Disease Association Evidence Scores
Set type: disease
Association: gene-disease associations from automated text-mining of biomedical literature
Measurement: association by text-mining

Genes (11):
- DCD (dermcidin)
- CLEC2A (C-type lectin domain family 2 member A)
- CD34 (CD34 molecule)
- HBA1 (hemoglobin subunit alpha 1)
- HBA2 (hemoglobin subunit alpha 2)
- F8 (coagulation factor VIII)
- MB (myoglobin)
- HMGA2 (high mobility group AT-hook 2)
- ENO2 (enolase 2)
- PTHLH (parathyroid hormone like hormone)
- CDK2 (cyclin dependent kinase 2)

Gene set: angiomyoma
